# GAACUAU

Organism: Mus musculus
Source: miEAA, miRBase Seed family mature

microRNAs (1):
- mmu-miR-872-3p
